Relations of Homo sapiens NUP85 in curated interaction databases, through Pathway Commons

NUP85 interacts with AHCTF1 (IntAct) [PMID 24315095]; APEX1 (BioGRID) [PMID 28986522]; B9D2 (IntAct/BioGRID) [PMID 26638075]; BTNL3 (HPRD) [PMID 10893222]; BTNL9 (BioGRID) [PMID 33961781]; C19orf38 (BioGRID) [PMID 33961781]; C9orf78 (BioGRID) [PMID 35241646]; CA14 (BioGRID) [PMID 26186194]; CCDC183 (IntAct/BioGRID) [PMID 26186194, 28514442, 33961781]; CCNF (BioGRID) [PMID 36114006]; CCR2 (IntAct) [PMID 25283965]; CD274 (BioGRID) [PMID 26186194]; CD40 (BioGRID) [PMID 33961781]; CD70 (IntAct/BioGRID) [PMID 28514442, 33961781]; CDC42 (BioGRID) [PMID 31871319]; CETN2 (BioGRID) [PMID 18172010]; CFTR (IntAct) [PMID 36012204]; CIC (BioGRID) [PMID 29844126]; CLSTN2 (BioGRID) [PMID 33961781]; COIL (BioGRID) [PMID 34079125]; COMTD1 (BioGRID) [PMID 33961781]; CUL3 (BioGRID) [PMID 35563538]; DAD1 (BIND) [PMID 15995708]; DCAF6 (BioGRID) [PMID 36688959]; DCPS (BioGRID) [PMID 29478914].
NUP85 interacts with DCTN3 (BioGRID) [PMID 22863883]; DTX2 (BioGRID) [PMID 35198878]; DVL2 (BioGRID) [PMID 34299191]; DYRK2 (IntAct) [PMID 32707033]; EED (BioGRID) [PMID 24457600]; EEF1G (IntAct/BioGRID/HPRD) [PMID 16169070]; EFNB1 (BioGRID) [PMID 33961781]; EGFR (BioGRID) [PMID 23956138]; ELP1 (BioGRID) [PMID 35831314]; ENPP6 (IntAct/BioGRID) [PMID 26186194, 28514442]; ESR2 (BioGRID) [PMID 29509190]; EZH2 (BioGRID) [PMID 27634302]; FAF2 (BioGRID) [PMID 26389662]; FBXO6 (BioGRID) [PMID 22268729]; FKBP5 (BioGRID) [PMID 35271311]; FMN1 (BioGRID) [PMID 24927568]; FOXQ1 (IntAct/BioGRID) [PMID 25609649]; GBF1 (BioGRID) [PMID 22863883]; GET4 (IntAct/BioGRID) [PMID 32296183]; HAPSTR1 (BioGRID) [PMID 33660365]; HDAC11 (IntAct/BioGRID) [PMID 23752268]; HSP90AB1 (BioGRID) [PMID 24927568]; IFI16 (BioGRID) [PMID 25693804]; KIF14 (BioGRID) [PMID 31586073]; KPNB1 (IntAct/BioGRID) [PMID 24927568, 26496610].
NUP85 interacts with LMBR1L (BioGRID) [PMID 31073040]; LMNA (IntAct/BioGRID) [PMID 29568061]; LMNB1 (BioGRID) [PMID 34079125]; MAPRE1 (BioGRID) [PMID 35271311]; MFNG (BioGRID) [PMID 33961781]; MKI67 (IntAct/BioGRID) [PMID 26949251]; NIFK (BioGRID) [PMID 34079125]; NKX2-1 (BioGRID) [PMID 28192407]; NPTN (BioGRID) [PMID 33961781]; NR2C2 (BioGRID) [PMID 30463901]; NTRK1 (BioGRID) [PMID 25921289]; NUDC (BioGRID) [PMID 24927568]; NUMA1 (BioGRID) [PMID 35271311]; NUP107 (IntAct/BioGRID) [PMID 15146057, 17360435, 20676042, 24315095, 24927568, 24981860 and 4 more]; NUP133 (IntAct/BioGRID) [PMID 24315095, 24981860, 27194810, 33961781, 35831314]; NUP153 (IntAct/BioGRID) [PMID 24927568, 26496610]; NUP155 (IntAct/BioGRID) [PMID 24315095, 34079125]; NUP160 (IntAct/BioGRID) [PMID 24315095, 24927568, 26344197, 30179222, 35831314]; NUP188 (IntAct) [PMID 24315095]; NUP205 (IntAct) [PMID 24315095]; NUP214 (BioGRID) [PMID 24927568]; NUP35 (IntAct) [PMID 24315095]; NUP37 (IntAct/BioGRID) [PMID 15146057, 24315095, 24981860, 35831314]; NUP43 (IntAct/BioGRID) [PMID 15146057, 24315095, 24927568, 24981860, 26186194, 26391640 and 4 more]; NUP50 (BioGRID) [PMID 24927568, 34079125].
NUP85 interacts with NUP62 (IntAct/BioGRID) [PMID 24315095, 24927568]; NUP88 (IntAct/BioGRID) [PMID 24315095, 24927568]; NUP93 (IntAct) [PMID 24315095]; NUP98 (BioGRID) [PMID 24927568, 24981860, 26344197, 35271311, 35831314]; NUPR1 (BioGRID) [PMID 32780723]; OBSL1 (BioGRID) [PMID 24711643]; PARP1 (BioGRID) [PMID 35013556]; PIK3R1 (HPRD) [PMID 7592789]; PIK3R2 (HPRD) [PMID 7592789]; PKN1 (BioGRID) [PMID 35271311]; PLD6 (BioGRID) [PMID 35007762]; PLEKHA4 (BioGRID) [PMID 31091453]; PNKD (IntAct/BioGRID) [PMID 26186194, 28514442]; POM121 (IntAct/BioGRID) [PMID 24315095, 24927568]; POM121C (BioGRID) [PMID 24927568]; PRC1 (BioGRID) [PMID 31586073]; PRKACA (HPRD) [PMID 10753751]; PRKDC (BioGRID) [PMID 24927568]; PRKN (BioGRID) [PMID 35256949, 35509820]; PSMB10 (BioGRID) [PMID 35271311]; PSMC4 (BioGRID) [PMID 35831314]; PTPMT1 (BioGRID) [PMID 28675297]; PTPN1 (BioGRID) [PMID 32877691]; RABL6 (BioGRID) [PMID 22863883]; RAN (BioGRID) [PMID 35271311].
NUP85 interacts with RANBP1 (BioGRID) [PMID 35271311]; RANBP2 (IntAct/BioGRID) [PMID 24315095, 24927568]; RANGAP1 (BioGRID) [PMID 24927568]; RCHY1 (BioGRID) [PMID 34091597]; RECQL4 (BioGRID) [PMID 29229926]; RGPD1 (BioGRID) [PMID 33961781]; RGPD2 (BioGRID) [PMID 33961781]; RHOA (BioGRID) [PMID 31871319]; RNF4 (BioGRID) [PMID 29180619]; RRP1B (IntAct) [PMID 20926688]; RUNX1 (BioGRID) [PMID 28533407]; SEC13 (IntAct/BioGRID) [PMID 15146057, 24315095, 26186194, 28514442, 33961781, 35271311 and 1 more]; SEC61B (BioGRID) [PMID 34079125]; SEH1L (IntAct/BioGRID) [PMID 15146057, 24315095, 24927568, 26391640, 26496610, 35831314]; SIRT6 (BioGRID) [PMID 34244565]; SLFN11 (BioGRID) [PMID 33536335]; SNCA (BioGRID) [PMID 36634849]; SNX27 (BioGRID) [PMID 34315543]; SPAST (IntAct/BioGRID) [PMID 28514442, 33961781]; SPN (BioGRID) [PMID 33961781]; STIP1 (BioGRID) [PMID 33239621]; TACSTD2 (BioGRID) [PMID 33961781]; TGOLN2 (BioGRID) [PMID 26186194]; TIPARP (BioGRID) [PMID 35439318]; TNFSF13B (IntAct/BioGRID) [PMID 26186194, 30833792].
NUP85 interacts with TOP3B (BioGRID) [PMID 35748872]; TRADD (IntAct/BioGRID) [PMID 30561431]; TRIM67 (BioGRID) [PMID 36215168]; TUBG1 (HPRD) [PMID 7592789]; UBE2I (IntAct/BioGRID) [PMID 26496610]; UNC45A (BioGRID) [PMID 24927568]; USP36 (IntAct/BioGRID) [PMID 19615732]; USP49 (IntAct/BioGRID) [PMID 19615732]; UXS1 (IntAct/BioGRID) [PMID 28514442, 33961781]; VASN (IntAct/BioGRID) [PMID 28514442, 33961781]; VIM (HPRD) [PMID 12706117]; VIRMA (BioGRID) [PMID 29507755]; WDR5 (BioGRID) [PMID 37689310]; ZNF740 (BioGRID) [PMID 24927568]; ZNF785 (IntAct/BioGRID) [PMID 28514442]; ZRANB1 (BioGRID) [PMID 35944360].
NUP85 is in a complex with AAAS (IntAct) [PMID 12791264, 14681455, 23090414, 24315095, 26416747, 27016207 and 3 more]; AHCTF1 (IntAct) [PMID 12791264, 14681455, 23090414, 24315095, 26416747, 27016207 and 3 more]; GLE1 (IntAct) [PMID 12791264, 14681455, 23090414, 24315095, 26416747, 27016207 and 3 more]; NDC1 (IntAct) [PMID 12791264, 14681455, 23090414, 24315095, 26416747, 27016207 and 3 more]; NUP107 (IntAct/CORUM) [PMID 12791264, 14681455, 15146057, 23090414, 24315095, 26416747 and 4 more]; NUP133 (IntAct/CORUM) [PMID 12791264, 14681455, 15146057, 23090414, 24315095, 26416747 and 4 more]; NUP153 (IntAct) [PMID 12791264, 14681455, 23090414, 24315095, 26416747, 27016207 and 3 more]; NUP155 (IntAct) [PMID 12791264, 14681455, 23090414, 24315095, 26416747, 27016207 and 3 more]; NUP160 (IntAct/CORUM) [PMID 12791264, 14681455, 15146057, 23090414, 24315095, 26416747 and 4 more]; NUP188 (IntAct) [PMID 12791264, 14681455, 23090414, 24315095, 26416747, 27016207 and 3 more]; NUP205 (IntAct) [PMID 12791264, 14681455, 23090414, 24315095, 26416747, 27016207 and 3 more]; NUP210 (IntAct) [PMID 12791264, 14681455, 23090414, 24315095, 26416747, 27016207 and 3 more]; NUP214 (IntAct) [PMID 12791264, 14681455, 23090414, 24315095, 26416747, 27016207 and 3 more]; NUP35 (IntAct) [PMID 12791264, 14681455, 23090414, 24315095, 26416747, 27016207 and 3 more]; NUP37 (IntAct/CORUM) [PMID 12791264, 14681455, 15146057, 23090414, 24315095, 26416747 and 4 more]; NUP42 (IntAct) [PMID 12791264, 14681455, 23090414, 24315095, 26416747, 27016207 and 3 more]; NUP43 (IntAct/CORUM) [PMID 12791264, 14681455, 15146057, 23090414, 24315095, 26416747 and 4 more]; NUP50 (IntAct) [PMID 12791264, 14681455, 23090414, 24315095, 26416747, 27016207 and 3 more]; NUP54 (IntAct) [PMID 12791264, 14681455, 23090414, 24315095, 26416747, 27016207 and 3 more]; NUP58 (IntAct) [PMID 12791264, 14681455, 23090414, 24315095, 26416747, 27016207 and 3 more]; NUP62 (IntAct) [PMID 12791264, 14681455, 23090414, 24315095, 26416747, 27016207 and 3 more]; NUP88 (IntAct) [PMID 12791264, 14681455, 23090414, 24315095, 26416747, 27016207 and 3 more]; NUP93 (IntAct) [PMID 12791264, 14681455, 23090414, 24315095, 26416747, 27016207 and 3 more]; NUP98 (CORUM) [PMID 15146057]; POM121 (IntAct) [PMID 12791264, 14681455, 23090414, 24315095, 26416747, 27016207 and 3 more].
NUP85 is in a complex with RAE1 (IntAct) [PMID 12791264, 14681455, 23090414, 24315095, 26416747, 27016207 and 3 more]; RANBP2 (IntAct) [PMID 12791264, 14681455, 23090414, 24315095, 26416747, 27016207 and 3 more]; SEC13 (IntAct/CORUM) [PMID 12791264, 14681455, 15146057, 23090414, 24315095, 26416747 and 4 more]; SEH1L (IntAct/CORUM) [PMID 12791264, 14681455, 15146057, 23090414, 24315095, 26416747 and 4 more]; TPR (IntAct) [PMID 12791264, 14681455, 23090414, 24315095, 26416747, 27016207 and 3 more].